# autosomal recessive autoinflammation, panniculitis, and dermatosis syndrome

Organism: Homo sapiens
Source: Rat Genome Database disease ontology annotations
Evidence codes: IAGP association of genotype and phenotype

An autoinflammation, panniculitis, and dermatosis syndrome characterized by neonatal onset of recurrent fever, erythematous rash with painful nodules, painful joints, and lipodystrophy and has material basis in homozygous or compound heterozygous loss-of-function mutation in the OTULIN gene on chromosome 5p15.

Genes annotated directly (1):
- OTULIN (OTU deubiquitinase with linear linkage specificity): IAGP from ClinVar; IAGP from OMIM; IAGP from ClinVar PMID:25741868; 1 more

Identifier: DOID:0080163
Synonyms: AIPDS; AIPDSB; infantile-onset periodic fever-panniculitis-dermatosis syndrome; ORAS; OTULIN-autoinflammatory syndrome; OTULIN-related autoinflammatory syndrome
Parent terms: is a autosomal recessive disease; is a autoinflammation, panniculitis, and dermatosis syndrome; is a Hereditary Autoinflammatory Diseases
